Gene list: non-membrane-bounded organelle
Species: Homo sapiens
Database: Harmonizome dataset COMPARTMENTS Curated Protein Localization Evidence Scores
Description: Organized structure of distinctive morphology and function, not bounded by a lipid bilayer membrane. Includes ribosomes, the cytoskeleton and chromosomes. (Gene Ontology, GO_0043228)
Set type: cellular component
Association: protein-cellular component associations by integrating evidence from manual literature curation
Measurement: association by literature curation

Genes (1647):
FBL, PRKAR2A, PRKAR2B, CALM2, CALM3, CALM1, DLGAP2, DLGAP5, OIP5, LRRC26, FHOD1, FHOD3, NPM2, KRR1, PIMREG, SYCE1, RPL12, OBSCN, SORBS2, FBXO11, PLA2G3, CCDC78, H2BC26, MAP10, MAP1S,
CCP110, RPL18A, EPB41L1, PCNA, PCNT, ILF3, ILF2, ANKS1B, NDEL1, DYNC1I1, DYNC1I2, SKA1, SKA3, SKA2, MPHOSPH9, MPHOSPH8, MPHOSPH6, GAS2L3, ZW10, NUP107, TNNT1, CDC42EP4, XRCC3, XRCC2, XRCC5,
MACROH2A2, ADCY10, CLMP, KLHDC3, ASXL2, RIPK2, SRCIN1, MMS19, FBF1, ACTN2, EZR, ABLIM1, ABLIM3, ABLIM2, RAB6C, SPDL1, SPTA1, SUPV3L1, MEAF6, ZNF655, POC1A, POC1B, EHMT1, MARK4, MARK2,
WDR12, TUBA1C, TUBA1B, TUBA1A, AIF1, STOM, SSRP1, MPHOSPH10, EDC4, EXOSC10, EEF1A1, CEP43, RFC2, PFN2, TRIM5, NUP62, SSX2IP, DCXR, SPAST, AEN, CEP128, CEP120, ERCC6, MRPS17, FMR1,
CALCOCO2, RGS2, MRPS9, MRPS6, H1-6, H1-3, H1-4, H1-1, H1-5, H1-2, YBX1, SDCCAG8, RIF1, NSMCE3, NLGN4X, TRAIP, UBA52, B9D2, KRIT1, PNO1, POGZ, RPL7A, TSPYL2, NDE1, NUDC,
DYNLT3, KIFC3, ROCK2, RRP1, SCO1, RRP8, PPID, CAMSAP1, DCP2, TDP2, ARL3, ARL2, ARL6, SLC4A1, DCTN2, DCTN3, DCTN1, DCTN6, DCTN4, DCTN5, RPS4Y1, KNTC1, TEFM, AHI1, C1QBP,
UVSSA, STIM1, TBCCD1, MAP6, MAP7, MAP4, PTPN23, DAAM1, MAPT, EED, FAM111A, DROSHA, CDCA2, CDCA8, KLK6, NOAZFP, PATL1, MAD2L2, MAD2L1, DYNLL1, DYNLL2, TTC17, TTC19, OBSL1, CATIP,
WAPL, MORF4, PCM1, MAD2L1P1, TGFB1I1, MRPL11, MRPL12, MRPL13, MRPL18, NBN, RMDN3, DIS3, MTUS1, CEP112, ADARB1, DST, DSP, CAPZA1, CCDC77, RPL37A, KIAA0753, UPF1, KRT6C, PINX1, INO80,
MAPK3, MAPK1, CTC1, ANP32E, ALMS1, CTCF, NEDD9, NEDD1, SFR1, RAB29, BUB1, BUB3, SKI, GEM, DENND2A, PHF8, PHF6, PHF2, PHF1, RPS26, RPS27, RPS24, RPS25, RPS23, RPS20,
RPS21, RPS28, RPS29, ATRX, CHMP1A, ODF2, CNTLN, TMSB4X, CIAO2B, DIAPH1, CHRAC1, TRIM55, TRIM54, PRMT2, PARD3, CEP192, RFC5, RFC4, RFC1, CBX8, CBX7, CBX3, CBX1, ERCC1, ERCC2,
ERCC4, MRPS16, MRPS15, MRPS14, B9D1, CKAP2, CKAP4, CKAP5, BCL2L1, MEFV, SLAIN2, ABL1, ABL2, HNRNPK, H4C3, H4C2, H4C1, H4C6, H4C5, H4C4, H4C12, H4C11, H4C9, H4C8, H4C13,
GAR1, AHCTF1, ARL2BP, FBP2, TNP2, TNP1, EEF1G, RPL8, RPL9, RPL6, RPL4, RPL5, RPL3, FEN1, RPL7, PRM1, PRM2, HOOK2, PRKDC, TMEM67, TWNK, JAKMIP1, CCAR2, MRPS18A, MRPS18B,
MRPS18C, MTREX, TPGS1, SALL1, ZMIZ2, CYP2A6, DHX15, DGCR8, DCLK2, DKC1, CLTCL1, MEN1, STK38L, TADA2A, CNOT12, MPLKIP, CEP250, UHRF1, DSCC1, KNL1, NUDT16, ACTC1, DSN1, RACK1, RAD51D,
RAD51C, RAD51B, ARL4A, DNA2, TP53BP1, S100A12, S100A16, KLHL4, KLHL5, KLHL2, KLHL1, SYNE1, SYNE2, DAPK3, DAPK1, MYBBP1A, FLNA, RPGRIP1L, CERKL, CEP350, TUBB, HDAC3, HDAC2, HDAC6, CSTA,
MAP3K11, CTNNA1, SYNM, RSL1D1, POLE3, DNAH17, TUBA8, RGS14, ODF2L, MZT2A, MZT2B, DHX9, GTSE1, NSL1, MYO3B, PHLDA1, RBMXL1, APC, CLIC4, CLIC5, SBDS, NSUN2, NSUN4, BRD8, BRD4,
DMD, SEH1L, VIL1, ATAT1, ARHGAP21, ARHGAP24, DYNC1LI1, DYNC1LI2, PLSCR1, PKD2, PRKACA, PRKACB, H3-5, H3-3B, H3-3A, MAU2, CSNK1A1, LRRC45, LRRC49, CNTROB, LLGL1, LMNA, COIL, KRT3, KRT7,
KRT5, KRT4, SPTBN5, SPTBN4, SPTBN2, MRPL39, RPA4, RPA1, RPA3, RPA2, H2AX, MACROH2A1, H2AZ1, NMD3, BAIAP2, NUP85, YTHDF2, CABP1, HYLS1, DFFA, DFFB, RNF19A, MRPL43, MRPL42, KLHL27,
MRPL49, MRPL48, NEK6, NEK7, NEK2, CCSAP, CCDC8, AURKA, AURKB, AURKC, MRPS28, MRPS26, MRPS24, MRPS22, MRPS21, JMJD6, DES, CLPX, KRT16, KRT14, KRT13, KRT10, KRT19, KRT18, TRRAP,
PTPN3, ZMYND11, HSPB1, PBXIP1, LIG4, ARFGEF1, ARFGEF2, LIN28A, KIF4A, DMTN, ACTR1B, ACTR1A, WDR74, ZWINT, TMSB10, TRIM21, DNAJC21, RAP1GAP2, TMPO, PEAK1, AGO2, RPS18P12, LPXN, ESCO1, NUP43,
TBCA, ALOX15B, EXOSC9, EXOSC2, EXOSC3, EXOSC1, EXOSC4, EXOSC5, DISC1, INCENP, NOC2L, H3C2, H3C3, H3C1, H3C7, H3C8, H3C4, H3C6, H3C12, H3C10, H3C11, GPER1, TNRC6A, ARHGEF2, MTG2,
MTG1, MAEA, FBLL1, PARN, DDX5, DDX6, DDX1, IPO5, RAB8B, RAB8A, STOX1, NIFK, RAD21, CEP76, CEP70, CEP72, CEP78, KAZN, SF1, PAFAH1B1, ACTB, STARD9, CSPP1, NOP58, CBFA2T3,
USP33, SHMT2, PIN4, CCDC28B, NUF2, GSK3B, H2AC25, FGF13, TFAM, CDC42SE2, CDC42SE1, RAD1, ZC3H8, RADIL, NOS3, H3-4, CEP170, ZNF66, NCAPH, NCAPG, CIAO1, NONO, PARP4, PARP1, BCAS3,
RFC3, REEP2, TSKS, FER, FES, DLG1, RCC1, RCC2, NUP133, BIN3, BIN2, PARPBP, CIB1, SVIL, C10orf90, ENKD1, UBR4, CCNF, CDC25B, POT1, DLG4, CAPZB, SKIC3, HMGB2, HMGB1,
GEMIN4, MCRS1, KIF18A, KIF18B, TGM1, SLX1A, NOL11, ERCC6L, DNAJB6, RAB28, GRSF1, ANXA1, SASS6, MIS12, PGM5, CDC27, RPL35A, GCN1, PPP1R12A, PXN, CEP95, ZFYVE19, SCLT1, PFN1, IL33,
RIGI, DNAH1, DNAH7, DNAH8, CKAP2L, RP2, CALD1, SYMPK, DTNBP1, CDC14C, CDC14B, CDC14A, SS18L1, UCHL5, FLNB, LANCL2, SCTR, DCAF12, MYOZ2, WRN, KLHL21, KLHL22, POLE, POLB, PRC1,
SPIN1, KIF14, KIF15, KIF11, PSEN2, PSEN1, IGF2BP1, ZFP36, LOXL2, MKS1, SMTN, NEFL, NEFH, STAG2, STAG1, STN1, HMGA2, CLASP2, CLASP1, XPO1, NFRKB, NOLC1, MED1, SMC4, NCS1,
PRPF19, TRAF5, POLE2, CEP44, CEP41, TPR, SCIN, KMT5A, PSRC1, TP53, SRPRB, MASTL, WAS, TLN2, POLE4, LCK, FAM161A, TOP2B, TOP2A, SDAD1, ECPAS, SGCD, RPL37, NUMA1, RPL31,
DGKQ, IQCB1, DDX54, BLOC1S2, DNAH2, ANK1, CENPO, CENPN, CENPM, CENPK, CPAP, CENPI, CENPH, CENPF, CENPE, SSH2, SSH1, CENPW, CENPV, CENPU, CENPT, DHX30, DHX33, MYO9B, MYO9A,
ATAD3A, ANG, DCLRE1B, UPP2, SPAG5, C6orf89, CIMAP1D, EVPL, GEN1, MRM2, RAD51, RAD50, TPPP, INTS7, MYL7, FAM110C, SPTB, SNTG1, SNTG2, MYLK, CORO2B, STK35, DNAH3, MAP2K2, UTP4,
LUZP6, ATP2A1, MTCL1, HMG20B, LARP4B, RAC3, VCL, VCP, VCX, TUBG1, TUBG2, UXT, DNAJA3, UTRN, MRPL27, MRPL20, MRPL28, MYO1F, MYO1E, MYO1C, MYO1A, CEP57, CEP55, EVI5, TERF2,
TERF1, RASSF1, RASSF5, CHD3, CHD4, CHD7, DBN1, PPP1R7, CAMSAP3, LIMD1, ZFYVE26, BFSP2, BFSP1, KRT76, KRT71, PTK2, ITGB3BP, RAB3IP, FBLIM1, DAXX, GET3, UBE2B, H2BC18, H2BC21, C1D,
TPX2, RNF8, MISP, ACTR8, ACTR5, ACTR3, ACTR2, PELP1, S100A9, S100A8, SINHCAF, RPGR, URB1, RUVBL1, RUVBL2, DYNC2H1, ZNF346, RPS3A, KIF2A, KIF2C, BRCA1, BRCA2, KIF24, KIF23, YY1,
PLK1, PLK3, PLK2, PLK4, PCGF2, SMC1A, SMC1B, IVL, NEB, NES, PDE4DIP, LATS2, LATS1, H1-9P, TAF1B, MAD1L1, TTLL5, TTLL6, HEPACAM2, FERMT1, MDM2, SGO1, SGO2, SRP68, PKN2,
CSNK1D, DCP1A, MTA1, ZWILCH, PPP2R3C, CEP97, TMEM214, TPM4, TPM3, TPM2, TPM1, FBXW7, TOR1A, CCT6A, PYM1, KAT5, PNRC2, CTDP1, FSCN1, H4C16, TDRD7, TLK2, KIF20B, KIF20A, MKI67,
RPL3L, RPL38, RPL39, RPL36, RPL34, RPL35, RPL32, RPL30, ATF2, BUB1B, MDFIC, SENP3, SNPH, BHLHE40, RPL23A, BSN, HASPIN, CNFN, KATNA1, KNSTRN, PMF1, RAPSN, UBE2A, BIRC6, BIRC5,
EIF6, FMN2, SPRR1A, SPRR1B, HAUS8, HAUS6, HAUS7, HAUS4, HAUS5, HAUS2, HAUS3, HAUS1, H2BC5, H2BC6, H2BC7, H2BC8, H2BC1, H2BC3, H2BC4, H2BC13, H2BC14, H2BC15, H2BC17, H2BC9, H2BC10,
H2BC11, H2BC12, SDCBP, H3C13, H3C14, H3C15, PSIP1, RBM4, RBMX, CYLD, MRE11, MTERF4, CEP19, FBXO5, RITA1, CCDC85B, SNTB2, CORO1A, MID2, WASF3, PIBF1, POC5, SIRT2, SIRT1, SIRT7,
SIRT6, CC2D2A, OFD1, GYPC, SNAP25, CCT8, CCT2, CCT3, CCT7, CCT4, CCT5, STAG3, SWI5, CTNNB1, SNX4, RPL27A, HMGA1, SLC30A9, CNN1, CNN2, TUBB6, APTX, RPL13A, APEX1, ZNF713,
LRPPRC, MACF1, PML, CEP152, MSN, CEP20, NOL9, NOL8, NOL3, CDC42, RPLP2, RPLP1, RPLP0, CFAP20, SLC16A1, CACNA1C, ABCF1, HBA1, NCOR1, TEC, ALS2, TUBB4B, CDKN2B, RIPOR2, SPIDR,
EHHADH, NME7, EPB42, EPB41, SPICE1, MCM2, SQSTM1, CCDC61, EP400, APLF, WTAP, UMOD, RNF169, RNF168, MRPL51, NF2, ATXN7, ATXN2, KPTN, TRPC4, NOD2, DYNC1H1, CCNB2, CCNB1, LIMA1,
TCHP, TCHH, TERT, KRT20, PNMA1, SRP19, SPACA9, CEP295, CEP290, TNKS, TNNT3, TNNT2, PDLIM2, PKP4, LYST, TNNI2, TNNI3, MZT1, GAN, SUV39H1, SUV39H2, SCO2, ISG20, WTIP, HOMER2,
THAP7, SYBU, ATXN2L, CROCC, KATNB1, MTBP, RBPJ, ARPC1A, NEK11, ANKRD26, H2AC17, H2AC16, H2AC13, H2AC12, H2AC15, H2AC14, H2AC8, H2AC7, H2AC11, H2AC1, H2AC6, H2AC4, MOV10, RHOF, H4C15,
H4C14, SMARCAL1, H1-10, H1-0, FIGNL1, CHAMP1, INPPL1, ACTG1, ACTG2, SNORA29, ZNF207, RPS15A, CEP68, CEP63, MRPL41, ELL, SACK1D, NPM1, NEK1, SERP1, WDR82, AJUBA, USP20, TERF2IP, LCE1D,
JTB, MYO3A, RPL41, RACGAP1, POLA1, CCNB1IP1, MAPRE1, SEPTIN9, SEPTIN7, PARP3, ECT2, SPOCK1, FNBP1, MYO7A, WIPI1, DTL, RBM14, RBM19, MVP, H2BW2, RBBP6, MMS22L, STAU2, SMARCAD1, RYR1,
DNM2, MRPL58, STRA13, DNM1L, PLEKHG6, HLCS, FRG1, BOP1, IFT140, MBNL1, NDRG1, H2AC18, H2AC19, SRC, LORICRIN, NTRK1, NHP2, AKAP9, CETN3, CETN2, CETN1, PCLO, DNAJC7, MECP2, CDK5RAP2,
GZF1, NUCLEOLIN, GUK1, WRAP73, CEP104, TCP11L1, SYCP2, TAOK2, NSMCE1, NSMCE2, ARHGDIB, ARHGDIA, USH1C, HBA2, SELENOS, CDC16, RPL36A, RRP36, ZRANB3, MICAL1, MICAL3, CLTC, FLG, DNMT3A, ESPL1,
DDX47, LSM14A, SLX4, TENT4B, PPP2R5A, PPP2R5C, H2AB1, OASL, CCIN, GNAI2, GNAI3, GNAI1, RPS13, RPS12, RPS11, RPS10, RPS17, RPS16, RPS15, RPS14, RPS19, RPS18, IFT20, IFIT5, MAP1LC3A,
MAP1LC3B, CENPS, AUNIP, TFPT, FAAP20, APC2, LRWD1, MBD5, MBD1, MBD3, TUBA3C, TUBA3D, CCDC14, CCDC15, TRIM63, RDX, KIZ, CLEC3B, MAD2L1BP, INO80E, INO80B, INO80C, DIS3L2, VIM, BICD2,
BICD1, BBS4, BBS7, ERI1, MAK, UTP20, NPHP4, RAB11FIP3, CLIP1, TBL1X, DRC4, ACTA1, SH3PXD2A, SMARCA5, FYB1, CUL7, CUL3, ARHGAP6, ANXA11, MRPL3, MRPL9, DEDD2, SLF2, CIAPIN1, PTP4A1,
PA2G4, NR1I3, UQCC2, SIN3A, MIB1, RNF40, ING2, ING3, CACNA1S, AMPH, TEK, ICE2, ICE1, CDK1, CDK2, CDK4, CCDC92, SETDB1, RPL14, RPL15, RPL17, RPL10, RPL11, RPL13, RPL18,
RPL19, STIL, ILK, MORF4L2, TBL1XR1, CENPC, CENPB, CENPA, BRSK2, PLEKHA7, ANLN, BCL10, FBXW11, SPRTN, MYH10, MYH13, MYH15, PPP2R1A, ADAR, SNCA, SSNA1, MC1R, RPL39L, ESR1, FAU,
RNF20, MYOT, CNOT1, DDX11L8, MYO6, LRRCC1, TUBB2A, TUBB2B, MTSS1, TOPBP1, MIS18BP1, CDSN, CDKN2A, GSN, XRN2, PABPC1, PABPC4, POLD3, ORC6, ORC4, ORC5, ORC2, ORC3, ORC1, C2CD3,
KIAA0586, CABYR, MRPL36, MRPL37, MRPL34, MRPL35, MRPL32, CEP131, CEP135, RBM4B, CHEK1, GCFC2, SEPTIN11, VCX3B, PPP1CB, PPP1CC, PPP1CA, ZYX, PPP2CA, ARPC3, ARPC2, ARPC5, HID1, SETX, PBRM1,
DDX11, DDX18, TRIP10, PLEK2, H2AC21, H2AC20, PALLD, MPDZ, TOX4, RPF1, POP1, POP5, MYO18A, MYO18B, NCAPD2, NCAPD3, SMC3, SMC2, SMC5, SMC6, ARL8B, ARL8A, CDC42BPA, CDC42BPB, IQGAP1,
IQGAP2, TUBA4A, DDX3X, MYC, SPC25, SPC24, RHNO1, KGD4, MRPS33, TBC1D7, PARVG, AMOT, CCND2, RPS27A, TRIOBP, DYNLRB2, DYNLRB1, TEP1, PKHD1, CLOCK, SPATC1, UNC119, CCHCR1, KAT6B, KAT6A,
SMTNL1, TNIK, L3MBTL1, HJURP, ACTL6A, HSPA8, CEP89, CEP83, CEP85, MYPN, TOP1, FOXC1, PES1, NOSTRIN, NDC80, CYLC1, CYLC2, RPS4X, WDR62, SKIC8, TONSL, SLC25A5, BLM, ZPR1, RPS7,
RPS6, RPS5, RPS3, RPS2, RPS9, RPS8, RPSA, RPL29, RPL28, RPL24, RPL27, RPL26, RPL21, RPL23, RPL22, NEBL, APOBEC3H, APOBEC3D, APOBEC3G, APOBEC3F, NUP37, SLC2A1, TBC1D30, TBC1D31, NSMCE4A,
ADD3, ADD2, ADD1, SPRR2G, SPRR2F, SPRR2A, SPRR2B, KRT82, KRT84, PAN2, NOC3L, ESCO2, H2AB3, H2AB2, STMN1, CEP164, CNP, ACTA2, PDS5A, PDS5B, RTTN, PEA15, RAD18, TNNC1, TNNC2,
LDB3, MYH2, MYH3, MYH1, MYH6, MYH7, MYH4, MYH8, MYH9, PHF12, TIA1, SCEL, CEP85L, CAPN6, SEPTIN12, GRAMD2B, BRIX1, PARVB, TUBGCP2, TUBGCP3, TUBGCP4, TUBGCP5, TUBGCP6, KIF13A, NCKIPSD,
SPTAN1, EIF4E, RRS1, RPL10A, RPL10L, USP3, NIN, CEP162, ALDOA, TMOD4, TMOD1, CD2AP, BTBD1, BTBD2, NOM1, TCOF1, CPEB4, PHOX2A, PHOX2B, AAAS, NR1D1, ERGIC2, GSDMC, LYAR, HOXA13,
BBOF1, KDM1A, PSMB7, PSMB3, NACC2, STRC, LRIF1, PHAX, IFT88, TIAL1, SORBS1, BCLAF1, TERB1, FKBP1B, FKBP1A, MAP1A, MAP1B, EPB41L2, ADAM17, CCNA1, CDC42EP3, CDC42EP2, CDC42EP1, KRT31, XRCC4,
XRCC6, ELP3, ASXL1, HIRA, ZNF415, SIPA1L1, RDM1, KLHL17, NOTCH3, IFT43, MARK1, AGPS, NSD2, PSMD10, MOB2, LOXHD1, NLE1, TAF4B, DCX, TCAP, RILPL1, RILPL2, MRPS7, SMARCC2, SMARCC1,
NCOA1, NCOA5, HAND2, FANCG, FANCA, HNRNPA1, CTSB, AFF4, PWP2, PWP1, RPAIN, RPAP2, IP6K2, IP6K1, KATNBL1, TP63, CRHBP, FERMT3, USP10, FXR1, FXR2, KLC2, DYNLT1, SYNPO2, TNKS2,
TXN2, AGAP2, BASP1, ROCK1, SCNN1D, RUSC1, RASL11A, RBM28, TSR1, USP36, ABCB8, ZNF274, MKNK2, MAP2, PTPN21, AVIL, MAPKAPK2, CCDC106, CHRNA3, KDM2A, PRPH, UBTF, CDCA5, ZNF593, TEX14,
CARHSP1, WBP2, MRPL10, RTRAF, DDX25, DDX24, TUT4, BMS1, MRI1, CAPZA2, RGCC, NFATC1, NFATC2, NFATC4, CDKN2AIP, HELQ, MYADM, ZNF146, NIT2, NUP153, NANOG, SYNPO, HSCB, DDHD2, DAB2,
NASP, OGT, KRI1, RIC8B, C2CD4B, SNAPC3, KIF3B, KIF3A, VHL, APBB3, WDR3, SLC29A2, SARM1, GNL3L, CBX5, STRCP1, ERCC5, MRPS12, MRPS11, CTTNBP2NL, CHURC1, HNRNPC
